MPT_INCREASED_HEMANGIOMA_INCIDENCE
Mus musculus, MSigDB 2026.2.Mm, tumour phenotype ontology

greater than the expected number of benign tumors characterized by blood-filled spaces lined by benign endothelial cells, occurring in a specific population in a given time period; a cavernous hemangioma is characterized by large endothelial spaces (caverns), and a capillary hemangioma is characterized by small endothelial spaces

Exact source: MP:0002947

Members (30):
- Actb (actin, beta)
- Adamts3 (ADAM metallopeptidase with thrombospondin type 1 motif 3)
- Auts2 (autism susceptibility candidate 2)
- B9d2 (B9 protein domain 2)
- Cbx6 (chromobox 6)
- Fbxo4 (F-box protein 4)
- Fdxr (ferredoxin reductase)
- Flvcr2 (feline leukemia virus subgroup C cellular receptor 2)
- Gnmt (glycine N-methyltransferase)
- Hmgn1 (high mobility group nucleosomal binding domain 1)
- Hmgxb3 (HMG box domain containing 3)
- Ints15 (integrator complex subunit 15)
- Iqgap2 (IQ motif containing GTPase activating protein 2)
- Pms2 (PMS1 homolog2, mismatch repair system component)
- Pten (phosphatase and tensin homolog)
- Pth1r (parathyroid hormone 1 receptor)
- Rala (Ras like proto-oncogene A)
- Rint1 (RAD50 interactor 1)
- Rundc1 (RUN domain containing 1)
- Slc20a2 (solute carrier family 20, member 2)
- Stk11 (serine/threonine kinase 11)
- Tbrg1 (transforming growth factor beta regulated gene 1)
- Trappc9 (trafficking protein particle complex 9)
- Trp53 (transformation related protein 53)
- Tsc1 (TSC complex subunit 1)
- Tsc2 (TSC complex subunit 2)
- Tusc2 (tumor suppressor 2, mitochondrial calcium regulator)
- Unk (unkempt family zinc finger)
- Vhl (von Hippel-Lindau tumor suppressor)
- Xpnpep1 (X-prolyl aminopeptidase (aminopeptidase P) 1, soluble)
